GO term: protein-glycine ligase activity, initiating
Species: Homo sapiens
Database: Gene Ontology annotations
Description: Catalysis of the posttranslational transfer of a glycine residue to the gamma-carboxyl group(s) of one or more specific glutamate residues on a target protein.
Identifier: GO:0070736
Synonyms: protein glycylase activity, initiating
Parent terms: is a protein-glycine ligase activity
Aspect: molecular function
Evidence codes: IBA biological aspect of ancestor; ISS sequence or structural similarity

Genes annotated directly (2):
- TTLL8 (tubulin tyrosine ligase like 8): enables, ISS; IBA
- TTLL3 (tubulin tyrosine ligase like 3): enables, ISS; IBA
